Organism: Homo sapiens
Source: miEAA, KEGG mature

microRNAs (718):
hsa-miR-148b-3p, hsa-miR-5087, hsa-let-7f-2-3p, hsa-miR-612, hsa-miR-3922-3p, hsa-miR-548az-3p, hsa-miR-3187-3p, hsa-miR-5193, hsa-miR-338-3p, hsa-miR-548f-3p, hsa-miR-1283, hsa-miR-6830-5p, hsa-miR-8079, hsa-miR-6069, hsa-miR-6769b-5p, hsa-miR-568, hsa-miR-670-3p, hsa-miR-6890-3p, hsa-miR-6733-5p, hsa-miR-7108-3p, hsa-miR-190a-5p, hsa-miR-6813-5p, hsa-miR-4713-3p, hsa-miR-376c-3p, hsa-miR-764,
hsa-miR-4707-3p, hsa-miR-3129-5p, hsa-miR-1255b-2-3p, hsa-miR-520c-3p, hsa-miR-377-3p, hsa-miR-489-3p, hsa-miR-6815-5p, hsa-miR-6511a-5p, hsa-miR-383-5p, hsa-miR-4466, hsa-miR-654-5p, hsa-miR-423-3p, hsa-miR-6721-5p, hsa-miR-3652, hsa-miR-1976, hsa-miR-597-5p, hsa-miR-194-5p, hsa-miR-302e, hsa-miR-9500, hsa-miR-497-5p, hsa-miR-766-3p, hsa-miR-6509-5p, hsa-miR-1277-5p, hsa-miR-124-3p, hsa-miR-3144-5p,
hsa-miR-135b-5p, hsa-miR-4803, hsa-miR-199a-3p, hsa-miR-6849-3p, hsa-miR-5681b, hsa-miR-4636, hsa-miR-339-5p, hsa-miR-6783-3p, hsa-miR-8057, hsa-miR-4665-5p, hsa-miR-892b, hsa-miR-7703, hsa-miR-5010-3p, hsa-miR-1287-3p, hsa-miR-8085, hsa-miR-3667-3p, hsa-miR-34a-3p, hsa-miR-181d-5p, hsa-miR-106a-5p, hsa-miR-627-3p, hsa-miR-3945, hsa-miR-3176, hsa-miR-4770, hsa-miR-7151-3p, hsa-miR-5000-5p,
hsa-miR-4434, hsa-miR-331-3p, hsa-miR-1322, hsa-miR-450a-1-3p, hsa-miR-6799-5p, hsa-miR-4515, hsa-miR-1285-3p, hsa-miR-3135b, hsa-miR-4741, hsa-miR-548u, hsa-miR-580-3p, hsa-miR-8485, hsa-miR-193a-3p, hsa-miR-17-3p, hsa-miR-505-5p, hsa-miR-378f, hsa-miR-324-5p, hsa-miR-302d-3p, hsa-miR-5192, hsa-miR-4251, hsa-miR-574-5p, hsa-miR-548ax, hsa-let-7d-5p, hsa-miR-6088, hsa-miR-4694-3p,
hsa-miR-6842-5p, hsa-miR-371b-5p, hsa-miR-4740-5p, hsa-miR-6844, hsa-miR-4763-3p, hsa-miR-25-3p, hsa-miR-6516-5p, hsa-miR-4752, hsa-miR-4495, hsa-miR-6506-5p, hsa-miR-1296-3p, hsa-miR-8080, hsa-miR-541-5p, hsa-miR-4796-3p, hsa-miR-1250-3p, hsa-miR-4257, hsa-miR-223-5p, hsa-miR-511-3p, hsa-miR-548t-3p, hsa-miR-3185, hsa-miR-296-3p, hsa-miR-4496, hsa-miR-6731-5p, hsa-miR-4465, hsa-miR-6769a-5p,
hsa-let-7b-5p, hsa-miR-644a, hsa-miR-891a-3p, hsa-miR-6752-3p, hsa-miR-324-3p, hsa-miR-4758-5p, hsa-miR-4253, hsa-miR-1228-3p, hsa-miR-326, hsa-miR-4715-3p, hsa-miR-98-5p, hsa-miR-6894-5p, hsa-let-7b-3p, hsa-miR-1180-3p, hsa-miR-4745-5p, hsa-miR-449a, hsa-miR-4500, hsa-miR-4486, hsa-miR-4801, hsa-miR-103a-2-5p, hsa-miR-10b-5p, hsa-let-7g-5p, hsa-miR-92a-3p, hsa-miR-6747-3p, hsa-miR-769-5p,
hsa-miR-181c-5p, hsa-miR-6816-3p, hsa-miR-518f-5p, hsa-miR-298, hsa-miR-137-3p, hsa-miR-504-3p, hsa-miR-377-5p, hsa-miR-323b-5p, hsa-miR-6835-3p, hsa-miR-449b-5p, hsa-miR-579-3p, hsa-miR-106b-5p, hsa-miR-98-3p, hsa-miR-576-5p, hsa-miR-518d-5p, hsa-miR-425-5p, hsa-miR-4650-5p, hsa-miR-193b-3p, hsa-miR-6790-3p, hsa-miR-3609, hsa-miR-4533, hsa-miR-6512-5p, hsa-miR-23b-3p, hsa-miR-4668-5p, hsa-miR-520e-3p,
hsa-miR-5698, hsa-miR-30a-3p, hsa-miR-373-3p, hsa-miR-302a-5p, hsa-miR-6750-5p, hsa-miR-3662, hsa-miR-765, hsa-miR-711, hsa-miR-221-3p, hsa-miR-99a-5p, hsa-miR-3163, hsa-miR-6499-3p, hsa-miR-222-3p, hsa-miR-122-5p, hsa-miR-6756-5p, hsa-miR-130b-5p, hsa-miR-498-5p, hsa-miR-539-5p, hsa-miR-491-3p, hsa-miR-378d, hsa-miR-3165, hsa-miR-128-3p, hsa-miR-34c-5p, hsa-miR-6780a-3p, hsa-miR-4276,
hsa-miR-6870-5p, hsa-miR-3622b-5p, hsa-miR-142-5p, hsa-miR-3149, hsa-miR-1468-5p, hsa-miR-6734-3p, hsa-miR-6857-3p, hsa-miR-4656, hsa-miR-6804-5p, hsa-miR-664a-5p, hsa-miR-1295b-3p, hsa-miR-337-5p, hsa-miR-24-3p, hsa-miR-6515-5p, hsa-miR-3133, hsa-miR-3682-3p, hsa-miR-657, hsa-miR-7151-5p, hsa-miR-23a-3p, hsa-miR-129-5p, hsa-miR-1321, hsa-miR-6504-3p, hsa-miR-26b-5p, hsa-miR-330-3p, hsa-miR-6800-5p,
hsa-miR-4254, hsa-miR-7108-5p, hsa-miR-361-3p, hsa-miR-4662a-3p, hsa-miR-4703-3p, hsa-miR-4756-5p, hsa-miR-15b-3p, hsa-miR-4644, hsa-miR-4498, hsa-miR-410-5p, hsa-miR-7845-5p, hsa-miR-3116, hsa-miR-6832-5p, hsa-miR-423-5p, hsa-miR-520c-5p, hsa-miR-6810-5p, hsa-miR-432-3p, hsa-miR-1288-3p, hsa-miR-3074-5p, hsa-miR-616-5p, hsa-miR-6792-3p, hsa-miR-590-3p, hsa-miR-5010-5p, hsa-miR-320c, hsa-miR-155-5p,
hsa-miR-661, hsa-miR-4298, hsa-miR-596, hsa-miR-5589-5p, hsa-miR-186-5p, hsa-miR-4654, hsa-miR-3202, hsa-miR-4736, hsa-miR-7515, hsa-miR-20b-3p, hsa-miR-4722-5p, hsa-miR-16-5p, hsa-miR-4289, hsa-miR-3672, hsa-miR-3622a-3p, hsa-miR-218-5p, hsa-miR-219a-2-3p, hsa-miR-494-5p, hsa-miR-7843-5p, hsa-miR-5586-3p, hsa-miR-1587, hsa-miR-197-3p, hsa-miR-34a-5p, hsa-miR-99b-5p, hsa-miR-4464,
hsa-miR-5585-5p, hsa-miR-8068, hsa-miR-378e, hsa-miR-92a-2-5p, hsa-miR-4777-5p, hsa-miR-8075, hsa-miR-4747-5p, hsa-miR-6512-3p, hsa-miR-181b-5p, hsa-miR-4694-5p, hsa-miR-548au-3p, hsa-miR-1260b, hsa-miR-4436b-3p, hsa-miR-6856-5p, hsa-miR-5585-3p, hsa-miR-4638-5p, hsa-miR-548ar-3p, hsa-miR-4472, hsa-miR-549a-3p, hsa-miR-1261, hsa-miR-4263, hsa-miR-1207-5p, hsa-miR-605-5p, hsa-miR-6802-5p, hsa-miR-133a-3p,
hsa-miR-378b, hsa-miR-6134, hsa-miR-5196-5p, hsa-miR-4282, hsa-miR-4646-3p, hsa-miR-577, hsa-miR-4761-5p, hsa-miR-5002-5p, hsa-miR-6859-5p, hsa-let-7a-5p, hsa-miR-548aa, hsa-miR-4648, hsa-let-7f-5p, hsa-miR-4709-3p, hsa-miR-6510-3p, hsa-miR-3916, hsa-miR-5571-5p, hsa-miR-7154-3p, hsa-miR-4649-5p, hsa-miR-675-5p, hsa-miR-1294, hsa-miR-7159-3p, hsa-miR-526a-5p, hsa-miR-5696, hsa-miR-6780b-5p,
hsa-miR-4690-5p, hsa-miR-330-5p, hsa-miR-605-3p, hsa-miR-519c-5p, hsa-miR-34b-3p, hsa-miR-4492, hsa-miR-4519, hsa-miR-369-3p, hsa-miR-4458, hsa-miR-1288-5p, hsa-miR-519b-5p, hsa-miR-6126, hsa-miR-33b-5p, hsa-miR-200b-3p, hsa-miR-548e-3p, hsa-miR-4739, hsa-miR-532-5p, hsa-miR-6797-5p, hsa-miR-6727-3p, hsa-miR-204-3p, hsa-miR-211-3p, hsa-miR-548a-3p, hsa-miR-664b-3p, hsa-miR-4731-3p, hsa-miR-1238-5p,
hsa-miR-8064, hsa-miR-1265, hsa-miR-3944-5p, hsa-miR-6862-5p, hsa-miR-519a-5p, hsa-miR-494-3p, hsa-miR-610, hsa-miR-520a-3p, hsa-miR-512-3p, hsa-miR-520h, hsa-miR-759, hsa-miR-508-5p, hsa-miR-1227-3p, hsa-miR-4775, hsa-miR-22-3p, hsa-miR-190a-3p, hsa-miR-1249-5p, hsa-miR-4490, hsa-miR-4279, hsa-miR-381-3p, hsa-miR-7152-5p, hsa-miR-7162-3p, hsa-miR-18a-3p, hsa-miR-4432, hsa-miR-374a-5p,
hsa-miR-7847-3p, hsa-miR-183-5p, hsa-miR-6868-3p, hsa-miR-17-5p, hsa-miR-2053, hsa-miR-186-3p, hsa-miR-592, hsa-miR-192-5p, hsa-miR-622, hsa-miR-4447, hsa-miR-6822-5p, hsa-miR-4477b, hsa-miR-4789-3p, hsa-miR-5697, hsa-miR-302a-3p, hsa-miR-3927-3p, hsa-miR-19a-3p, hsa-miR-1247-3p, hsa-miR-6749-3p, hsa-miR-526b-3p, hsa-miR-4748, hsa-miR-4635, hsa-miR-615-3p, hsa-miR-506-5p, hsa-miR-3613-3p,
hsa-miR-205-5p, hsa-miR-4252, hsa-miR-3659, hsa-miR-4280, hsa-miR-499a-3p, hsa-miR-6732-5p, hsa-miR-4269, hsa-miR-210-3p, hsa-miR-132-3p, hsa-miR-184, hsa-miR-6831-5p, hsa-miR-4774-5p, hsa-miR-302c-3p, hsa-miR-3688-5p, hsa-miR-4275, hsa-miR-518e-5p, hsa-miR-1343-3p, hsa-miR-5589-3p, hsa-miR-762, hsa-miR-3148, hsa-miR-5707, hsa-miR-378g, hsa-miR-5581-5p, hsa-miR-20b-5p, hsa-miR-523-5p,
hsa-miR-6865-5p, hsa-miR-96-3p, hsa-miR-410-3p, hsa-miR-4482-3p, hsa-miR-6883-3p, hsa-miR-6817-3p, hsa-miR-625-5p, hsa-miR-27b-3p, hsa-miR-935, hsa-miR-194-3p, hsa-miR-5584-5p, hsa-miR-1245a, hsa-miR-1304-3p, hsa-miR-6086, hsa-miR-125b-5p, hsa-miR-4436a, hsa-miR-3153, hsa-miR-6852-3p, hsa-miR-522-3p, hsa-miR-371a-5p, hsa-miR-100-5p, hsa-miR-6730-5p, hsa-miR-6076, hsa-miR-3147, hsa-miR-4732-5p,
hsa-miR-3190-3p, hsa-miR-3179, hsa-miR-6715b-5p, hsa-miR-20a-5p, hsa-miR-7111-5p, hsa-miR-7110-5p, hsa-miR-4646-5p, hsa-miR-4652-5p, hsa-miR-4433b-5p, hsa-miR-484, hsa-miR-582-3p, hsa-let-7i-5p, hsa-miR-335-5p, hsa-miR-619-5p, hsa-miR-4666a-5p, hsa-miR-302b-3p, hsa-miR-4769-5p, hsa-miR-3127-3p, hsa-miR-573, hsa-miR-4305, hsa-miR-191-5p, hsa-miR-1185-2-3p, hsa-miR-8077, hsa-miR-185-3p, hsa-miR-93-5p,
hsa-miR-873-5p, hsa-miR-6821-3p, hsa-miR-7150, hsa-miR-215-5p, hsa-miR-3191-3p, hsa-miR-454-5p, hsa-miR-5582-5p, hsa-miR-638, hsa-miR-5582-3p, hsa-let-7c-5p, hsa-miR-6766-5p, hsa-miR-6880-5p, hsa-miR-5190, hsa-miR-455-3p, hsa-miR-6847-5p, hsa-miR-5699-5p, hsa-miR-450b-3p, hsa-miR-520b-3p, hsa-miR-1301-3p, hsa-miR-6770-5p, hsa-miR-4796-5p, hsa-miR-375-3p, hsa-miR-544b, hsa-miR-380-3p, hsa-miR-766-5p,
hsa-miR-552-3p, hsa-miR-8060, hsa-miR-3674, hsa-miR-1252-5p, hsa-miR-297, hsa-miR-300, hsa-miR-519d-3p, hsa-miR-7161-5p, hsa-miR-1282, hsa-miR-363-5p, hsa-miR-3689d, hsa-miR-3187-5p, hsa-miR-411-3p, hsa-miR-4765, hsa-miR-4793-3p, hsa-miR-135a-5p, hsa-miR-4306, hsa-miR-6851-5p, hsa-miR-4797-5p, hsa-miR-425-3p, hsa-miR-561-5p, hsa-miR-26a-5p, hsa-miR-5089-5p, hsa-miR-328-3p, hsa-miR-3620-5p,
hsa-miR-4642, hsa-miR-3616-5p, hsa-miR-6716-5p, hsa-let-7a-3p, hsa-miR-4722-3p, hsa-miR-3665, hsa-miR-373-5p, hsa-miR-4789-5p, hsa-miR-520d-3p, hsa-miR-19b-3p, hsa-miR-6864-5p, hsa-miR-378a-3p, hsa-miR-4481, hsa-miR-378i, hsa-miR-942-3p, hsa-miR-802, hsa-miR-548ap-3p, hsa-miR-27a-3p, hsa-miR-4705, hsa-miR-4316, hsa-miR-182-3p, hsa-miR-520g-3p, hsa-miR-4758-3p, hsa-miR-4451, hsa-miR-4707-5p,
hsa-miR-6867-5p, hsa-miR-769-3p, hsa-miR-378h, hsa-miR-30d-5p, hsa-miR-30c-5p, hsa-miR-569, hsa-miR-5703, hsa-miR-135a-3p, hsa-miR-640, hsa-miR-9-3p, hsa-miR-150-5p, hsa-miR-8070, hsa-miR-6872-3p, hsa-miR-558, hsa-miR-205-3p, hsa-miR-4525, hsa-miR-651-3p, hsa-miR-4691-5p, hsa-miR-520g-5p, hsa-miR-1910-3p, hsa-miR-5011-5p, hsa-miR-30e-3p, hsa-miR-4474-3p, hsa-miR-4723-5p, hsa-miR-4422,
hsa-miR-7-5p, hsa-miR-4505, hsa-miR-5197-5p, hsa-miR-125a-5p, hsa-miR-548ah-5p, hsa-miR-4430, hsa-miR-541-3p, hsa-miR-4297, hsa-miR-1185-1-3p, hsa-miR-1205, hsa-miR-143-3p, hsa-miR-1286, hsa-miR-3160-3p, hsa-miR-3189-5p, hsa-miR-6765-3p, hsa-miR-143-5p, hsa-miR-5787, hsa-miR-1275, hsa-miR-6720-5p, hsa-miR-181a-5p, hsa-miR-4675, hsa-miR-6778-3p, hsa-miR-1297, hsa-miR-567, hsa-miR-4425,
hsa-miR-3909, hsa-miR-4731-5p, hsa-miR-3650, hsa-miR-499b-3p, hsa-let-7f-1-3p, hsa-miR-8082, hsa-miR-1272, hsa-miR-6860, hsa-miR-877-3p, hsa-miR-26a-1-3p, hsa-miR-4700-3p, hsa-miR-224-3p, hsa-miR-522-5p, hsa-miR-491-5p, hsa-miR-4261, hsa-miR-892c-3p, hsa-miR-3928-3p, hsa-miR-548ao-5p, hsa-miR-6760-5p, hsa-let-7e-5p, hsa-miR-6797-3p, hsa-miR-379-3p, hsa-miR-6077, hsa-miR-8087, hsa-miR-6864-3p,
hsa-miR-320a-3p, hsa-miR-6735-5p, hsa-miR-548an, hsa-miR-637, hsa-miR-3119, hsa-miR-939-3p, hsa-miR-3162-5p, hsa-miR-199b-3p, hsa-miR-153-5p, hsa-miR-5590-3p, hsa-miR-203a-3p, hsa-miR-3690, hsa-miR-1302, hsa-miR-1251-3p, hsa-miR-6085, hsa-miR-190b-5p, hsa-miR-3938, hsa-miR-3622b-3p, hsa-miR-92b-3p, hsa-miR-6879-5p, hsa-miR-202-3p, hsa-miR-4325, hsa-miR-422a, hsa-miR-873-3p, hsa-miR-4302,
hsa-miR-6758-5p, hsa-miR-3924, hsa-miR-320e, hsa-miR-6841-5p, hsa-miR-4632-5p, hsa-miR-4531, hsa-miR-372-5p, hsa-miR-6745, hsa-miR-4284, hsa-miR-556-5p, hsa-miR-30d-3p, hsa-miR-3134, hsa-miR-5189-5p, hsa-miR-4487, hsa-miR-9-5p, hsa-miR-4666a-3p, hsa-miR-1264, hsa-miR-3714, hsa-miR-6829-5p, hsa-miR-4712-3p, hsa-miR-608, hsa-miR-6729-5p, hsa-miR-4274, hsa-miR-4670-3p, hsa-miR-1269a,
hsa-miR-4794, hsa-miR-4516, hsa-miR-3913-3p, hsa-miR-6822-3p, hsa-miR-4768-3p, hsa-miR-1-3p, hsa-miR-4725-3p, hsa-miR-4524b-3p, hsa-miR-4772-3p, hsa-miR-5000-3p, hsa-miR-1269b, hsa-miR-4651, hsa-miR-185-5p, hsa-miR-3125, hsa-miR-133b, hsa-miR-378c, hsa-miR-6739-5p, hsa-miR-660-3p, hsa-miR-6752-5p, hsa-miR-21-5p, hsa-miR-372-3p, hsa-miR-4678, hsa-miR-4534, hsa-miR-30a-5p, hsa-miR-15b-5p,
hsa-miR-6823-5p, hsa-miR-6833-5p, hsa-miR-4727-3p, hsa-miR-3614-5p, hsa-miR-548c-3p, hsa-miR-544a, hsa-miR-4738-3p, hsa-miR-520f-3p, hsa-miR-4271, hsa-miR-6861-3p, hsa-miR-890, hsa-miR-33a-5p, hsa-miR-5001-5p, hsa-miR-4764-5p, hsa-miR-5580-3p, hsa-miR-1226-3p, hsa-miR-142-3p, hsa-miR-6756-3p

microRNA set: Pyruvate metabolism
